positive regulation of cholesterol biosynthetic process
Homo sapiens, Harmonizome dataset GO Biological Process Annotations 2025

Any process that activates or increases the frequency, rate or extent of the chemical reactions and pathways resulting in the formation of cholesterol. (Gene Ontology, GO_0045542)

Link: http://amigo.geneontology.org/amigo/term/GO:0045542
Set type: biological process
Association: gene-biological process associations from curated gene annotations
Measurement: association by literature curation

Genes (13):
KPNB1, SREBF2, PRKCA, SREBF1, GNAI1, SCAP, QKI, MAPK1, PAQR3, MBTPS2, ABCG1, FGF1, PRKAA1
